# Rna polymerase catalytic subunits (RNAPOL-C)

Organism: Drosophila melanogaster
Source: FlyBase gene groups

Members (20):
Prim1 Polr1C Polr2I Polr2H Polr2J Polr2E Polr2C Polr2L PolrMT Polr1B Polr1H Polr2B Polr3B Polr2A Polr3A Polr2K Polr3K Polr1D Polr1A Polr2F

Identifier: FBgg0001250
Parent terms: subgroup of Nucleotidyltransferases (NUTF)
